neurodevelopmental disorder with behavioral abnormalities and childhood-onset spastic paraplegia
Rattus norvegicus, Rat Genome Database disease ontology annotations

A hereditary spastic paraplegia characterized by mild global developmental delay apparent from infancy, with mildly delayed walking and speech acquisition, mildly impaired intellectual development, behavioral abnormalities, and age-dependent, slowly progressive spastic paraplegia late in the first decade, resulting in gait abnormalities but not loss of ambulation, that has material basis in homozygous mutation in the TBCB gene on chromosome 19q13.

Identifier: DOID:0070718
Synonyms: NEDBSPG
Parent terms: is a autosomal recessive disease; is a hereditary spastic paraplegia
Evidence codes: ISO sequence orthology

Genes annotated directly (1):
- Tbcb (tubulin folding cofactor B): ISO from ClinVar; ISO from OMIM
